Phenotype: neuroblast NB4-4
Species: Drosophila melanogaster
Database: FlyBase phenotype annotations (phenotypic class, or the anatomical structure affected)
Description: Neuroblast that delaminates at S4 and generates a motorneuron and several interneurons during the embryonic stage (Schmid et al., 1999). In the embryo, one of these cells can be found in each hemisegment from S1-A9 (Birkholz et al., 2013; Urbach et al., 2016). In the larva, it resumes proliferation in all thoracic segments (Lacin and Truman, 2016). The neurons that develop from this neuroblast after larval hatching form postembryonic lineage 24, composed exclusively of motorneurons.
Identifier: FBbt:00001415
Synonyms: lineage 24 neuroblast; lineage NB4-4 neuroblast; NB 24; neuroblast 24; neuroblast NB4-4
Parent terms: is a stage 4 neuroblast; is a segmentally-repeated neuroblast

Genes whose perturbation gives this phenotype (1):
- SoxN (SoxNeuro): SoxN<GA1192> PMID:12183372; SoxN<U6-35> PMID:12183374
